# positive regulation of catabolic process (GO:0009896)

Organism: Danio rerio
Source: FishEnrichr library GO Biological Process 2018
Set type: genes annotated to a Gene Ontology biological process

Genes (25):
- hecw2b (HECT, C2 and WW domain containing E3 ubiquitin protein ligase 2b)
- asb11 (ankyrin repeat and SOCS box containing 11)
- oaz1b (ornithine decarboxylase antizyme 1b)
- oaz2b (ornithine decarboxylase antizyme 2b)
- smurf1 (SMAD specific E3 ubiquitin protein ligase 1)
- smurf2 (SMAD specific E3 ubiquitin protein ligase 2)
- itchb (itchy E3 ubiquitin protein ligase b)
- gh1 (growth hormone 1)
- hecw1b (HECT, C2 and WW domain containing E3 ubiquitin protein ligase 1b)
- wwp1 (WW domain containing E3 ubiquitin protein ligase 1)
- vipb (vasoactive intestinal peptide b)
- nedd4a (NEDD4 E3 ubiquitin protein ligase a)
- cdkn1ba (cyclin dependent kinase inhibitor 1Ba)
- nedd4l (NEDD4 like E3 ubiquitin protein ligase)
- asb5a (ankyrin repeat and SOCS box containing 5a)
- cdkn1bb (cyclin dependent kinase inhibitor 1Bb)
- vip (vasoactive intestinal peptide)
- wwp2 (WW domain containing E3 ubiquitin protein ligase 2)
- asb5b (ankyrin repeat and SOCS box containing 5b)
- arel1 (apoptosis resistant E3 ubiquitin protein ligase 1)
- apc2 (APC regulator of WNT signaling pathway 2)
- itcha (itchy E3 ubiquitin protein ligase a)
- oaz1a (ornithine decarboxylase antizyme 1a)
- hecw2a (HECT, C2 and WW domain containing E3 ubiquitin protein ligase 2a)
- oaz2a (ornithine decarboxylase antizyme 2a)
